# generalized anxiety disorder

Organism: Homo sapiens
Source: Alliance of Genome Resources disease annotations
Evidence codes: IAGP association of genotype and phenotype; IEA electronic annotation; IEP expression pattern

An anxiety disorder that is characterized by long-lasting anxiety that is not focused on any one object or situation.

Associated genes (10):
- GPER1 (G protein-coupled estrogen receptor 1): marker, IEP PMID:27512921
- HTR1A (5-hydroxytryptamine receptor 1A): implicated via orthology, IEA based on 5-HT1B (Dme)
- HTR1B (5-hydroxytryptamine receptor 1B): implicated, IAGP PMID:28923721 | implicated via orthology, IEA based on 5-HT1B (Dme)
- HTR1D (5-hydroxytryptamine receptor 1D): implicated via orthology, IEA based on 5-HT1B (Dme)
- HTR1E (5-hydroxytryptamine receptor 1E): implicated via orthology, IEA based on 5-HT1B (Dme)
- HTR1F (5-hydroxytryptamine receptor 1F): implicated via orthology, IEA based on 5-HT1B (Dme)
- HTR2B (5-hydroxytryptamine receptor 2B): implicated via orthology, IEA based on 5-HT2A (Dme)
- NR3C1 (nuclear receptor subfamily 3 group C member 1): implicated via orthology, IEA based on nr3c1 (Dre)
- SLC6A4 (solute carrier family 6 member 4): implicated via orthology, IEA based on SerT (Dme) | implicated, IAGP PMID:22907732
- ZNF462 (zinc finger protein 462): implicated via orthology, IEA based on Zfp462 (Mmu)

Identifier: DOID:14320
Parent terms: is a anxiety disorder
